# GOBP_HEMOGLOBIN_BIOSYNTHETIC_PROCESS

Organism: Homo sapiens
Source: MSigDB 2026.2.Hs, GO biological process

hemoglobin biosynthetic process

Members (11):
- SLC25A37 (solute carrier family 25 member 37)
- KLF4 (KLF transcription factor 4)
- ALAS1 (5'-aminolevulinate synthase 1)
- ALAS2 (5'-aminolevulinate synthase 2)
- EIF2AK1 (eukaryotic translation initiation factor 2 alpha kinase 1)
- SLC6A9 (solute carrier family 6 member 9)
- INHBA (inhibin subunit beta A)
- ABCB10 (ATP binding cassette subfamily B member 10)
- LDB1 (LIM domain binding 1)
- PRMT1 (protein arginine methyltransferase 1)
- INHA (inhibin subunit alpha)

Exact source: GO:0042541
